# A1 adenosine receptor binding

Organism: Mus musculus
Source: Gene Ontology annotations
Aspect: molecular function
Evidence codes: IBA biological aspect of ancestor; IEA electronic annotation; ISO sequence orthology

Binding to an A1 adenosine receptor.

Genes annotated directly (3):
- P2ry2 (purinergic receptor P2Y, G-protein coupled 2): enables, IBA; ISO
- P2ry1 (purinergic receptor P2Y, G-protein coupled 1): enables, IBA; ISO; IEA
- Hspa8 (heat shock protein family A (Hsp70) member 8): enables, ISO; IEA

Identifier: GO:0031686
Parent terms: is a adenosine receptor binding
